Organism: Homo sapiens
Source: Harmonizome dataset NURSA Protein-Protein Interactions
Set type: interacting protein
Association: protein-protein associations by co-occurrence of proteins in complexes recovered using IP-MS
Measurement: protein complex by immuno-precipitation followed by mass spectrometry

Genes (1):
JARID2

Gene list: OR7D4
olfactory receptor, family 7, subfamily D, member 4. Olfactory receptors interact with odorant molecules in the nose, to initiate a neuronal response that triggers the perception of a smell. The olfactory receptor proteins are members of a large family of G-protein-coupled receptors (GPCR) arising from single coding-exon genes. Olfactory receptors share a 7-transmembrane domain structure with many neurotransmitter and hormone receptors and are responsible for the recognition and G protein-mediated transduction of odorant signals. The olfactory receptor gene family is the largest in the genome. The nomenclature assigned to the olfactory receptor genes and proteins for this organism is independent of other organisms. [provided by RefSeq, Jul 2008] (NCBI Entrez Gene Database, 125958)
Link: http://www.ncbi.nlm.nih.gov/gene/125958
